microRNA set: central nervous system neuron axonogenesis
Species: Homo sapiens
Database: miEAA, miRPathDB GO Biological process mature

microRNAs (19):
hsa-miR-105-5p hsa-miR-125a-5p hsa-miR-130b-3p hsa-miR-148a-3p hsa-miR-152-3p hsa-miR-153-3p hsa-miR-17-5p hsa-miR-200c-3p hsa-miR-205-5p hsa-miR-21-5p hsa-miR-30c-5p hsa-miR-30e-5p hsa-miR-34a-3p hsa-miR-519a-3p hsa-miR-519c-3p hsa-miR-543 hsa-miR-561-5p hsa-miR-624-3p hsa-miR-93-5p
